Organism: Candida albicans SC5314
Source: Gene Ontology annotations
Aspect: molecular function
Evidence codes: IBA biological aspect of ancestor; IEA electronic annotation

Genes annotated directly (2):
- TIF3 (Tif3p): enables, IBA
- TIF11 (Tif11p): enables, IEA

GO term: RNA strand annealing activity
An activity that facilitates the formation of a complementary double-stranded RNA molecule.
Identifier: GO:0033592
Parent terms: is a single-stranded RNA binding; is a catalytic activity, acting on RNA; is a annealing activity
